Organism: Homo sapiens
Source: Harmonizome
Sets of genes/proteins extracted from pathway figures in research publications using optical character recognition, updated for 2024

AMT, ATR, BRCA1, BRCA2, MYC, PTEN (PMC10526140__F4; Understanding the Clinical Use of Levosimendan and Perspectives on its Future in Oncology (Pathway Figure Optical Character Recognition, ))
BAX, BCL2, FADD (PMC3236571__F7; Resistance mechanisms in the TRAIL signaling pathway (Pathway Figure Optical Character Recognition, ))
CTNNB1, GSK3B, SOX2 (PMC10532080__F8; Knockdown of BAP31 Downregulates Galectin-3 to Inhibit the Wnt/Beta-Catenin Signaling Pathway to Modulate 5-FU Chemosensitivity and Cancer Stemness in Colorectal Cancer (Pathway Figure Optical Character Recognition, ))
AHR, ARNT, KEAP1, TF (PMC10511911__F5; Regulation of insecticide resistance mechanisms involves epi-transcriptome signals, detoxification signaling pathways, and long non-coding RNAs (lncRNAs) (Pathway Figure Optical Character Recognition, ))
TAB1, TRAF2, XIAP (PMC2776288__F3; Crosstalk between apoptosis and NFKB signaling by IAP-antagonist (Pathway Figure Optical Character Recognition, ))
CTNNB1, HNF4A, SOX9 (PMC11234216__F3; Signal mapping of transcription factors regulating the fate of HPCs (Pathway Figure Optical Character Recognition, ))
CDK4, CDK6, MTOR (PMC10671474__F1; Current endocrine and targeted treatment of metastatic ER+ breast cancer (Pathway Figure Optical Character Recognition, ))
BAD, KIT, MTOR, SRC (PMC10383192__F1; Peptide Vaccine Design Targeting KIT Mutations in Acute Myeloid Leukemia (Pathway Figure Optical Character Recognition, ))
ARAF, CMC1, F2, RB1 (PMC10381408__F3; Compound K Production: Achievements and Perspectives (Pathway Figure Optical Character Recognition, ))
CUL1, CUL3, REN, SPOP (PMC1866211__F1; Hedgehog signalling pathway (Pathway Figure Optical Character Recognition, ))
BPI, NOD2, TLR4, TOLLIP (PMC2493210__F1; Schematic diagrams of small intestine mucosa in normal and infected intestines (Pathway Figure Optical Character Recognition, ))
C3, RHOA, RUNX2 (PMC2672206__F7; Regulation of osteogenic differentiation of MC3T3-E1 cells by substrate rigidity (Pathway Figure Optical Character Recognition, ))
CDC42, FAR1, MID2, SIT1 (PMC2890502__F2; The yeast MAPK signalling pathways deposited in KEGG [] (Pathway Figure Optical Character Recognition, ))
APC, CD52, IL10, IL6, TGFA, TH (PMC11015775__F1; Treatment algorithms of relapsing multiple sclerosis: an exploration based on the available disease-modifying therapies in China (Pathway Figure Optical Character Recognition, ))
C2, C3, C5 (PMC2660752__F6; Metabolic origin of glyoxylate in M (Pathway Figure Optical Character Recognition, ))
BRAF, CA9, KRAS, RAC1 (PMC3134378__F2; Regulation of HIF-1A by the MAPK pathway (Pathway Figure Optical Character Recognition, ))
CBL, EGFR, TGFA (PMC3022184__F2; A proposed mechanism of TGFA/EGFR/ras-MAPK activation loop in HNSCC (Pathway Figure Optical Character Recognition, ))
RHOA, RIPK1, RIPK3 (PMC11006730__F4; Acid-sensing ion channels and downstream signalling in cancer cells: is there a mechanistic link? (Pathway Figure Optical Character Recognition, ))
GSDMD, IL1B, NLRP3 (PMC10030845__F2; Inflammasome and pyroptosis in autoimmune liver diseases (Pathway Figure Optical Character Recognition, ))
COL1A1, COL1A2, COL3A1 (PMC209288__F1; The biosynthetic pathway for the fibrillar collagens expressed in skin, identifying steps that are affected in different forms of EDS (Pathway Figure Optical Character Recognition, ))
RHEB, TSC1, TSC2 (PMC2657945__F2; Regulation of the mTORC1 pathway by two distinct small GTPases (Pathway Figure Optical Character Recognition, ))
FOXA1, FOXA2, FOXA3, FOXO1, FOXO4, PGC (PMC208733__F1; Regulation of the Foxa and Foxo transcription factors through PI3-kinase signaling (Pathway Figure Optical Character Recognition, ))
BAX, BCL2, BID, DAXX, FADD, FAS (PMC1851929__F8; Proposed model for the activation of oligodendrocyte apoptosis by MHV infection (Pathway Figure Optical Character Recognition, ))
BAD, CDC25A, JAK1, JAK3 (PMC2040031__F1; INTERLINKING INTERLEUKIN-7 (Pathway Figure Optical Character Recognition, ))
ARG1, CGAS, CXCL12, CXCR4, MSC (PMC10819970__F8; Engineering CXCL12 biomimetic decoy-integrated versatile immunosuppressive nanoparticle (VIN) for the management of overactivated brain immune microenvironment (Pathway Figure Optical Character Recognition, ))
CXCL12, IDO1, SIRT1, USP14 (PMC10472646__F3; Targeting ubiquitin specific proteases (USPs) in cancer immunotherapy: from basic research to preclinical application (Pathway Figure Optical Character Recognition, ))
ADAM10, FASLG, SPPL2A (PMC2647539__F5; FasL proteolytic processing (Pathway Figure Optical Character Recognition, ))
CD34, FSTL1, INHBA, MDM2, RHOA (PMC10471462__F3; Hippo pathway is involved in megakaryopoiesis (upper panel) and erythropoiesis (bottom panel) (Pathway Figure Optical Character Recognition, ))
EPO, STAT3, TF (PMC2376838__F8; LRG-Accelerated Differentiation Defines Unique G-CSFR Signaling Pathways Downstream of PU.1 and C/EBPE That Modulate Neutrophil Activation (Pathway Figure Optical Character Recognition, ))
CAD, COCH, COMT (PMC102215__F1; Pathways to Lignin Monomers.The "metabolic grid" shown in this scheme incorporates the results of recent studies suggesting previously unexpected substrate specificities for F5H and COMT (; ; ) (Pathway Figure Optical Character Recognition, ))

Collection: PFOCR Pathway Figure Associations 2024
